regulation of response to DNA damage stimulus
Mus musculus, miEAA, miRPathDB GO Biological process mature

microRNAs (3):
- mmu-miR-1a-3p
- mmu-miR-206-3p
- mmu-miR-222-3p
